GO0045028 g protein coupled purinergic nucleotide receptor activity
Mus musculus, miEAA, miRWalk GO mature

microRNAs (7):
mmu-miR-149-5p, mmu-miR-15a-5p, mmu-miR-181a-5p, mmu-miR-297a-5p, mmu-miR-340-5p, mmu-miR-425-5p, mmu-miR-7b-5p
